hereditary pyropoikilocytosis
Mus musculus, Alliance of Genome Resources disease annotations

A hemolytic anemia characterized by microspherocytosis, poikilocytosis, and an unusual thermal sensitivity of red cells that has material basis in mutation in the alpha-spectrin or the beta-spectrin gene.

Identifier: DOID:0061026
Synonyms: HPP
Parent terms: is a autosomal recessive disease; is a hereditary elliptocytosis
Evidence codes: IEA electronic annotation

Associated genes (1):
- Spta1 (spectrin alpha, erythrocytic 1): implicated via orthology, IEA based on SPTA1 (Hsa)
